Citrullinemia Type 2
Rattus norvegicus, Rat Genome Database disease ontology annotations

Identifier: DOID:9009138
Synonyms: CITRIN DEFICIENCY; Citrullinemia Type II
Parent terms: is a citrullinemia
Child terms with annotated genes: neonatal-onset type II citrullinemia (1); adult-onset type II citrullinemia (1)
Evidence codes: ISO sequence orthology

Genes annotated directly (2):
- Arg1 (arginase 1): ISO PMID:3369364
- Slc25a13 (solute carrier family 25 member 13): ISO from ClinVar PMID:10369257
